PMX-53
Homo sapiens, Probes & Drugs

Targets (5):
- C5AR1 (complement C5a receptor 1): antagonist; biochemical pActivity 7.4; cellular pActivity 7.51
- TACR2 (tachykinin receptor 2): biochemical pActivity 7.06
- AVPR1A (arginine vasopressin receptor 1A): biochemical pActivity 6.13
- OPRL1 (opioid related nociceptin receptor 1): biochemical pActivity 5.66
- MC4R (melanocortin 4 receptor): biochemical pActivity 6.4
